protein localization to myelin sheath abaxonal region (GO:0035750)
Mus musculus, miEAA, GO Annotations indirect mature

microRNAs (1):
- mmu-miR-181a-5p
